Organism: Mus musculus
Source: Mouse Genome Informatics, Mammalian Phenotype annotations of single-gene genotypes

Genes whose perturbation gives this phenotype (20):
- Aga (aspartylglucosaminidase): Aga<tm1Vk>/Aga<tm1Vk> PMID:9777961
- Ret (ret proto-oncogene): Ret<tm11(RET)Jmi>/Ret<tm11(RET)Jmi> PMID:16452504
- Aprt (adenine phosphoribosyl transferase): Aprt<tm1Jat>/Aprt<tm1Jat> PMID:9689017
- Pdss2 (prenyl (solanesyl) diphosphate synthase, subunit 2): Pdss2<kd>/Pdss2<kd> PMID:5098070
- Ren1 (renin 1 structural): Ren1<tm3Gom>/Ren1<tm3Gom> PMID:14563659; Ren1<tm1Afu>/Ren1<tm1Afu> PMID:10617578; Ren1<tm1.2Sig>/Ren1<tm1.2Sig> PMID:19822797
- Lrrk2 (leucine-rich repeat kinase 2): Lrrk2<tm2.1Shn>/Lrrk2<tm2.1Shn> PMID:20457918; Lrrk2<tm3.1Shn>/Lrrk2<tm3.1Shn> PMID:20457918
- Cd151 (CD151 antigen): Cd151<tm1Nki>/Cd151<tm1Nki> PMID:17015618
- Ovol1 (ovo like zinc finger 1): Ovol1<tm1Efu>/Ovol1<tm1Efu> PMID:9808631
- Hspa4l (heat shock protein 4 like): Hspa4l<tm1Imad>/Hspa4l<tm1Imad> PMID:16923965
- Ace (angiotensin I converting enzyme): Ace<tm2Unc>/Ace<tm2Unc> PMID:9482924
- Golm1 (golgi membrane protein 1): Golm1<Gt(KST273)Byg>/Golm1<Gt(KST273)Byg> PMID:18830387
- Col4a3 (collagen, type IV, alpha 3): Col4a3<tm1.1Rkl>/Col4a3<+> PMID:20847057
- Efemp1 (epidermal growth factor-containing fibulin-like extracellular matrix protein 1): Efemp1<tm2Lmar>/Efemp1<tm2Lmar> PMID:17872905
- Nfat5 (nuclear factor of activated T cells 5): Nfat5<tm1Rao>/Nfat5<tm1Rao> PMID:14983020
- Vamp8 (vesicle-associated membrane protein 8): Vamp8<tm1.1Hong>/Vamp8<tm1.1Hong> PMID:19841070
- Bmp4 (bone morphogenetic protein 4): Bmp4<tm1Blh>/Bmp4<+> PMID:9268572
- Agt (angiotensinogen): Agt<tm1Unc>/Agt<tm1Unc> PMID:7708716
- Dcn (decorin): Dcn<tm1Ioz>/Dcn<tm1Ioz> PMID:11891213
- Glis2 (GLIS family zinc finger 2): Glis2<tm1Amj>/Glis2<tm1Amj> PMID:18227149
- Ptgis (prostaglandin I2 (prostacyclin) synthase): Ptgis<tm1Tada>/Ptgis<tm1Tada> PMID:12403673

Further genes annotated to more specific terms (35):
Ptgs2, Slc3a1, Aqp2, Magi2, Fan1, Hspa5, Lgmn, Tmem218, Slc2a9, Rrm2b, Wwtr1, Cd2ap, Gt(ROSA)26Sor, Slc7a7, Col4a5, Mxi1, Gpc3, Uox, Col4a4, Pja2, C1galt1, Mitf, Cd1d1, Dkc1, Mocos,
Sall1, Adamts1, G6pc1, Slc4a1, Upk1a, urehr1, Tcf21, Grhpr, Slc4a4, Cdk10

Phenotype: kidney atrophy
acquired diminution of the size of the kidney associated with wasting as from death and reabsorption of cells, diminished cellular proliferation, decreased cellular volume, pressure, ischemia, malnutrition, reduced function or malfunction, or hormonal changes
Identifier: MP:0004970
Synonyms: renal atrophy
Parent terms: is a small kidney
Child terms with annotated genes: renal tubule atrophy (31); renal glomerulus atrophy (10); kidney medulla atrophy (10); kidney cortex atrophy (16)
